Factor: Gata3 (GATA binding protein 3)
Species: Mus musculus
Database: ChIP-Atlas target genes
Method: ChIP-seq peaks within 1 kb of the transcription start site, averaged over public experiments; at most 1,000 genes are listed

Genes ranked by mean peak score (1000):
Tcf3, Lsm4, Slc25a23, Tnfaip1, Ift20, BC003965, Stk40, Zdhhc24, Actn3, Irf9, Ttc13, Arv1, Ttc32, Eif3d, Fpgs, Hscb, Chek2, Diaph3, Tspoap1, Hint1, Fam124b, Mapk6, Zfp207, Cstad, Xrcc6,
Desi1, Itk, Wsb1, Rbm27, Npc2, Isca2, Tespa1, Il2rb, Insig1, Rasgrp1, Ralgapb, Mcrs1, Fbl, Map2k6, Mto1, Nucb1, Celf2, Psat1, Gadd45a, Inka1, Ndufa9, Mbd1, Smad5, Pwwp3a, Wdr20,
Txnip, Slc2a3, Laptm5, Kcnj8, Got1, Dnajb6, Rpl19, Cep68, Poc5, Rab8b, Piwil4, Cnot4, Spopl, Sspn, Acsl4, Zfp763, Akap8, Cltc, Sumf2, Nlk, Art2b, Fam20b, Zfp213, Lef1, Zfpm1,
Grin2d, Sde2, Edn1, Slc68a2, Cdr2, Cab39, Elmo2, Ptpn2, H4c1, Stk39, H3c1, Map2k2, Ciz1, Crem, Ripk2, Arid1a, BC051142, Psmd3, Pcmt1, Rbm39, Ap1m1, Eloa, Scrn2, Sft2d1, Gpn3,
Fam216a, Bod1, Sf3a2, Cops4, Plekhj1, Tnfrsf19, Pemt, Il9r, Nek7, Lpxn, Picalm, Traf7, Trmo, Hspa4l, Bzw2, Armh1, Samsn1, Fancc, Borcs5, Zfp91, Kif2c, Nr3c1, Zfp553, Rnf6, Trex1,
Rala, Cd7, Flt3l, Ppp1r8, Ddx41, Ccdc85c, Tmem53, Ldlrad4, Arl4a, Pcgf1, Asmt, Usp48, Fech, Rptor, Ivns1abp, Zcwpw1, Mepce, Cables2, Gabarap, Dimt1, Spty2d1, Casp9, Hoxd8, Myl4, Cdc27,
Tsn, Arhgdib, Tmem229b, Bltp1, Eif4enif1, Hjurp, A730008H23Rik, Map3k2, Slc7a1, Gclc, Zdhhc6, Vti1a, Rangap1, Dapp1, Eif4e, Rdm1, Slc35b4, Aif1l, Dctn6, Erap1, Ublcp1, Cxcl9, Tefm, Itsn1, Cryzl1,
Tab3, Tmem259, Rfc1, Sars2, Mrps12, Rbmx2, Card6, Cish, Il4, Eftud2, Dnaaf19, Ankrd39, Exosc2, Atl3, Mthfsd, Ticam1, Fxyd4, Nr4a1, Pnn, Blcap, Itprip, Rps6ka1, Cep55, Ttll9, Rfesd,
H2bc6, Arsb, Tfpi, Cmss1, Urm1, Sema4d, Ltbp2, Cyrib, Ndfip1, Ddb1, Ly6g6c, Ly6a, Selplg, Bltp2, Rab11fip3, Akr1b1, Arsa, Mocos, Slc25a51, Ccnt1, Rbbp6, H1f4, 4930503B20Rik, Uggt1, Ints2,
Arl6ip1, Ccr8, Lonp2, Tnf, Harbi1, Or4e2, Churc1, Cops9, Arl1, Atg13, Oasl1, Gpx4, Faf2, Dock2, Tnpo1, Lgr5, Hmgxb4, Sfswap, Tor3a, Mfsd8, Lcmt1, Maoa, H4c18, Chst11, Gprin3,
Adpgk, Zbtb8os, Plcb3, Lpin1, Amdhd2, Tedc2, Rbbp4, Akap13, Tigar, Slc7a5, Yod1, Timm22, Vps37c, Eif4a1, Adap2, Mrps14, Tmem181a, Rad51ap1, Pik3r2, Xtbd1, Tnnt3, Dlg1, U2surp, Cct2, Zfp426,
Trappc3l, Zpbp2, G2e3, Mllt3, Srsf10, Cd3e, Eif3j2, Eif3j1, Ndufs2, Ints9, Hmbox1, Alpk3, Cxcl5, Oxa1l, Mtrr, Fastkd3, Stt3a, Chek1, Rassf4, Stra6, Calm2, Ammecr1l, Nxpe3, Tnfaip8, Nsmce1,
Aasdh, Btg2, Hcst, Lysmd3, Gm13547, Tnfrsf26, Elp5, Rab5a, Smim11, Ergic2, B9d2, Atg4d, Mon2, Hmgb1, Akap11, Ferry3, Med1, Hyou1, Esyt1, Rhpn2, Bloc1s4, Fcer2a, Slx4ip, Mkks, Pwwp4a,
Art2a, Smarce1, Cstf3, Cwh43, Pacsin3, Dnajc30, Bud23, Gzma, Mtch1, Eif4e3, Or2y11, Tbca, Slc29a1, Sema6c, Evi2a, Evi2, Bub3, Ppp1r3b, Tjp3, Cysltr1, Lct, Rpl35, Por, Or10aa1, Ppfibp2,
Man1b1, Fbxo11, Aldh3a2, Thnsl1, Enkur, Slc9a9, Fgd4, Lrrc8c, Pink1, Mfge8, Rsbn1l, Rab8a, Lpin2, Stap1, Prkaa1, Milr1, Arg1, Prmt5, Cd200r3, Pofut1, Plagl2, Mef2d, Gsk3b, Snrnp35, Slc2a6,
Pals1, Pip5k1b, Pitpnb, Ctdnep1, Tmub2, Zfat, Mapkapk3, Slc25a25, Ino80e, Hirip3, Dynlt1a, Zwilch, Tspan14, Rpl4, Rrad, Trdmt1, Or10p21, Nlrc3, Accs, Crtac1, Rab13, Nr2c1, H2bc4, Asb1, P2ry10,
Ttll11, Qser1, Chid1, Armc8, Fbxo8, Cep44, Dstn, Vars1, D17H6S56E-5, Sap30, Dcaf12, Zfp609, Phf19, Ybx1, Kdm3a, Ppp1r37, Cfap46, U2af1, Noct, Aldh4a1, Plekhm1, Mvk, Mmab, Cst7, Ltbp4,
Rpf1, Exosc9, Cyp4f18, Lax1, Tlr9, Csrnp1, Lhx9, Ift57, Dcakd, Atf7ip, Cast, Cacna1c, Or10p22, Zfp658, Cdh1, Pip5k1a, Fam169a, Zbtb7a, Cs, Ptp4a3, Btla, H2ac6, Tspyl3, Setd1a, Anks3,
Dnaaf8, Rnpc3, Rundc3b, C1s1, Cxcl14, Nucks1, Ttk, Ppp1r16a, Calr, Aldoa, Degs1, Galk1, Kash5, Wfs1, Brpf1, Coasy, Sf3b5, Cpsf4l, Lin54, Lrp12, Spag4, Eya2, Tmco6, Gm4925, Fbxo42,
Ftmt, Nub1, Irak3, Kcne3, Tut4, Zfp790, Tas2r134, Atic, Hdac7, Efna4, Psmb2, Lrp10, Mocs1, Traf1, Ptprc, Pbx4, Lrrc59, Fbp2, Mmd, Dtx3, 2310033P09Rik, Nfe2, Lcp2, Cmtm5, St8sia4,
Ptrhd1, Cenpo, Trps1, Ppp1r2, Ndufc1, Ccdc50, Trpm6, Ttc39a, Maml1, Pdcd2l, Kremen2, Spink8, Plekha4, Ufsp1, Clk1, Snx12, Lig4, Chordc1, Ahcyl2, Tor1aip2, Tor1aip1, Cmtm6, Galk2, Cops2, Cd160,
Abhd18, Psap, Lck, Bcdin3d, Supt7l, Slc4a1ap, Ttc4, Dtnb, Ilf3, Anp32e, Cdc42se1, Smim7, Tada3, Arpc4, Zfp74, Zfp830, Cct6b, Mllt11, Rrm2, Arl15, Nedd9, Dio2, Rest, Ppp1r15b, Lyrm1,
Dcun1d3, Xxylt1, Padi4, Aptx, E2f1, Sptbn1, Or2y6, Fcgr3, Trmt10b, Lpar5, Tmem147, Atp6v0a1, F2rl2, Drosha, 6030458C11Rik, Olr1, Itga3, Sec61b, Alg2, Esrra, Gata6, Uqcrq, Tox4, Rab2b, Retreg2,
Cnppd1, Clint1, Rps3, Slfn10, Xpo5, Polh, Rbm25, Acap1, H4c12, Snrpb, Arhgef6, Smc3, Gna15, Elac1, Bri3bp, Pepf, Cabcoco1, Naa30, Nbn, Cox6a1, Pcbd2, Fhit, Uap1, Gpr18, Pacsin2,
Mfsd2b, Ikbke, Timm8b, Sdhd, Gga1, Rpl10a, Ppp1r15a, Eif2ak3, Vamp4, Foxh1, Lims1, Gramd1b, Txndc12, Btf3l4, Atf3, Chdh, Spats2, H4c3, Suco, Etfrf1, Dnai7, Casc3, Zfp94, Nr1h3, Taok3,
Zfp14, C3ar1, Matcap2, Usf1, Kat7, Foxa1, Fam178b, Rhbdf2, Plekhg5, Dynlt2a2, Dynlt2a3, Nt5dc3, Olfml3, Tmod3, Stc1, Zfp800, Nmnat3, Rps27rt, Dnaja1, Pbld2, Hnrnph3, Mrpl52, Eef1akmt1, Ccdc77, Arl10,
Ninj2, Gan, Fam219a, Dnai1, Zcchc14, Tsacc, Cct3, Zfp946, Mapk14, Gtf3a, Slc49a4, Il13, Brip1, Sub1, Smarca4, Itih4, Vrk1, Cyba, Nxn, Kdsr, Gata3, Ssr1, Rag1, Cops7b, Med13l,
Gnpnat1, Pde12, Slc5a6, Atraid, Arf4, Ddx19b, Gbp3, Trim36, Tinf2, Fam110a, Gtf3c6, Foxd4, Runx3, Cdc5l, Ppard, Mphosph8, Ndufs3, Mcur1, Kbtbd4, Vma12, Poldip2, Pzp2, Nicn1, Rdh11, Tcte3,
Sfi1, Raver1, Cflar, Oxct1, Cdk8, Glipr1l3, Lrrc1, Sh3tc1, Lrwd1, Alkbh4, Lrp6, Rad54l2, Havcr2, Ostc, Ifi204, Rab15, Cd274, Enthd1, Pus7l, Ncoa4, Ttc28, Senp7, Chpf2, Epb41l5, Telo2,
Etfdh, 4930579G24Rik, Nfatc2ip, Ikzf1, 2300009A05Rik, Ift46, Dph5, Lrrn4, Lamb2, Anln, Xrcc2, Rsrc2, Kntc1, Emid1, Ybey, Mcm3ap, Ilrun, Or12j3, Tlr12, Golga5, Akap7, Hmgn1, Ly6g6f, Irak4, Dmac1,
Kcnj10, Ccr1, Slfn2, Prr14l, Hnrnph1, Phyh, Tmx3, Nhlrc2, Mapk8ip2, Dclre1a, Ccdc74a, Dhcr7, Smim20, Ttyh1, Sphk2, Ahctf1, Traf3ip2, Bcl2l13, Gjd3, Dnpep, Mlh3, Dynlt1b, Sntb2, Spg21, Zkscan1,
Zap70, C1s2, Ankrd46, Atp1a1, Copg1, Cop1, Dennd6b, Gadd45g, Gm33887, Ercc6l2, Cpsf6, Slc46a3, Tfip11, Eprs1, Dhx8, Zfp13, Scrib, Kcnq5, Coq10a, Ctsf, Plin3, Elf2, Mtmr6, Actl6a, Bmpr1a,
Hsf2, Sorbs1, Srrd, Hps4, Rpl10, Rec8, Lhx8, Hint3, Ip6k2, Get1, Naip2, Spag7, Igfbp4, H4c17, Cyp11a1, Tbc1d15, Il17rb, Ermardl2, Cdk11b, Mtdh, Sec31a, Spryd4, Scaf8, Pole, Pgk1,
Zfp655, Nsun3, Sf3b3, Cog4, Fnip1, Tmem132a, Btaf1, Tmx2, Med19, Adora2b, Garin5a, Emc10, Usp6nl, Isca1, Stxbp4, Cox11, Mki67, Pou5f1, Eno1, Gdpd1, Ncdn, AU040320, Rasal1, Crk, Adgre5,
AW549877, Abhd4, Mon1b, Sh3rf1, Appl1, Atp13a1, Prorsd1, Zbtb21, Snx22, Snx18, H2ac19, H2ac18, Epc1, Efcab3, Ddost, Commd7, Vps18, Tmcc1, Scly, Tatdn3, Nsl1, Tmcc3, Rpl37, B3galnt1, Selenos,
Mmp10, Plk3, Trim9, Pde6d, Ppp1cb, Atp5mg, Ermardl1, Cd200r4, Mapkapk2, BC048403, Crlf2, Ermard, Tecpr1, Kbtbd3, Rpl26, Acadl, Commd1, Lrrc4b, Gpr35, Eif3c, Rgmb, Zfyve19, Ddx24, Fbxl15, E4f1,
Runx1, Srcap, Zfp62, Zbtb5, Naif1, Pkd2l2, Ric8b, Zfp943, Mrps17, Ndufc2, Klhl6, Krr1, Lin7b, Ccar2, Rcc1l, Slc39a8, Xpo1, Trappc9, Rrp15, Klhl8, Tmt1a, Zc3h4, Fbh1, Ankrd16, Angel2,
Ttc33, Ipo9, Zfp706, Creld2, Alg12, Cdca7, Srsf9, Fbxo15, Yipf5, Polr3b, Slbp, Gfi1, Asxl2, Zfp942, Cpne3, Capn10, Aldh18a1, Trim24, Rpl13, Psmd9, Supt20, Rps19, B3galt5, Neu1, Camsap2,
Ccng2, P2ry14, Zfp39, Calcrl, Elovl5, Atxn7, Smarca5, Pop7, Slc25a39, Coa7, Unc13d, Zbp1, Fam53a, Acin1, Rbm43, Acss1, Ypel3, Hagh, Fahd1, Smim3, Rgs18, Polr2e, Fnbp1l, Crot, Opa3,
Wdr73, Med18, Inpp5k, Rps3a1, Trim2, Arih1, Sele, Kri1, Gng7, Josd1, Nqo2, Abcc5, Prkcsh, Ppif, Odad3, Rpe, 1700123O20Rik, Vmn1r183, Cep70, Ap2a2, Scpppq1, Vps37b, Sf3b2, Wac, Ccdc102a
